Organism: Candida parapsilosis CDC317
Source: Gene Ontology annotations
Aspect: molecular function
Evidence codes: IEA electronic annotation

Genes annotated directly (1):
- PMA1 (H(+)-exporting P2-type ATPase): enables, IEA

GO term: proton binding
Binding to proton.
Identifier: GO:1901691
Synonyms: hydrogen ion binding
Parent terms: is a cation binding
